Gene list: Familial periodic paralysis
Species: Homo sapiens
Database: Enrichr library Rare Diseases AutoRIF Gene Lists
Set type: genes associated with a disease
Resource: https://amp.pharm.mssm.edu/geneshot/

Genes (119):
- ACR (acrosin)
- KCNJ4 (potassium inwardly rectifying channel subfamily J member 4)
- ASL (argininosuccinate lyase)
- ZAN (zonadhesin)
- CAV1 (caveolin 1)
- HLA-B (major histocompatibility complex, class I, B)
- C3 (complement C3)
- KCNQ1 (potassium voltage-gated channel subfamily Q member 1)
- KCNN2 (potassium calcium-activated channel subfamily N member 2)
- ANG (angiogenin)
- SGK3 (serum/glucocorticoid regulated kinase family member 3)
- CA2 (carbonic anhydrase 2)
- ATP1A2 (ATPase Na+/K+ transporting subunit alpha 2)
- KCNQ3 (potassium voltage-gated channel subfamily Q member 3)
- CNBP (CCHC-type zinc finger nucleic acid binding protein)
- PAM (peptidylglycine alpha-amidating monooxygenase)
- AGA (aspartylglucosaminidase)
- SLC12A1 (solute carrier family 12 member 1)
- KCNE1 (potassium voltage-gated channel subfamily E regulatory subunit 1)
- KCNC4 (potassium voltage-gated channel subfamily C member 4)
- KCNE3 (potassium voltage-gated channel subfamily E regulatory subunit 3)
- GH1 (growth hormone 1)
- NUCLEOLIN (nucleolin multifunctional protein)
- KCNN1 (potassium calcium-activated channel subfamily N member 1)
- CACNA1H (calcium voltage-gated channel subunit alpha1 H)
- CAV2 (caveolin 2)
- MSN (moesin)
- MARS1 (methionyl-tRNA synthetase 1)
- GK (glycerol kinase)
- CLC (Charcot-Leyden crystal galectin)
- KCNA1 (potassium voltage-gated channel subfamily A member 1)
- LTK (leukocyte receptor tyrosine kinase)
- SHBG (sex hormone binding globulin)
- SRI (sorcin)
- BCR (BCR activator of RhoGEF and GTPase)
- KCNJ14 (potassium inwardly rectifying channel subfamily J member 14)
- G6PD (glucose-6-phosphate dehydrogenase)
- KCNJ10 (potassium inwardly rectifying channel subfamily J member 10)
- KCNJ1 (potassium inwardly rectifying channel subfamily J member 1)
- REN (renin)
- SLC12A3 (solute carrier family 12 member 3)
- CFTR (CF transmembrane conductance regulator)
- CACNA1E (calcium voltage-gated channel subunit alpha1 E)
- ITPR1 (inositol 1,4,5-trisphosphate receptor type 1)
- STAM (signal transducing adaptor molecule)
- BOLL (boule RNA binding protein)
- RYR2 (ryanodine receptor 2)
- RYR3 (ryanodine receptor 3)
- IAPP (islet amyloid polypeptide)
- CACNA1F (calcium voltage-gated channel subunit alpha1 F)
- ATP1A1 (ATPase Na+/K+ transporting subunit alpha 1)
- KCNE4 (potassium voltage-gated channel subfamily E regulatory subunit 4)
- KCNN3 (potassium calcium-activated channel subfamily N member 3)
- CYP11B1 (cytochrome P450 family 11 subfamily B member 1)
- EIF2A (eukaryotic translation initiation factor 2A)
- CACNA1A (calcium voltage-gated channel subunit alpha1 A)
- TSHR (thyroid stimulating hormone receptor)
- AFP (alpha fetoprotein)
- ACE (angiotensin I converting enzyme)
- ID3 (inhibitor of DNA binding 3)
- SCN4A (sodium voltage-gated channel alpha subunit 4)
- KCNQ2 (potassium voltage-gated channel subfamily Q member 2)
- SLA (Src like adaptor)
- ARG1 (arginase 1)
- KCNH6 (potassium voltage-gated channel subfamily H member 6)
- RAN (RAN, member RAS oncogene family)
- KCNJ18 (potassium inwardly rectifying channel subfamily J member 18)
- SSB (small RNA binding exonuclease protection factor La)
- PRKN (parkin RBR E3 ubiquitin protein ligase)
- RYR1 (ryanodine receptor 1)
- MAK (male germ cell associated kinase)
- CLDN19 (claudin 19)
- KIT (KIT proto-oncogene, receptor tyrosine kinase)
- TPO (thyroid peroxidase)
- KCNJ12 (potassium inwardly rectifying channel subfamily J member 12)
- TG (thyroglobulin)
- HRAS (HRas proto-oncogene, GTPase)
- KCNQ5 (potassium voltage-gated channel subfamily Q member 5)
- GALE (UDP-galactose-4-epimerase)
- KCNE2 (potassium voltage-gated channel subfamily E regulatory subunit 2)
- ATP1B2 (ATPase Na+/K+ transporting subunit beta 2)
- ADRB2 (adrenoceptor beta 2)
- PTH (parathyroid hormone)
- HP (haptoglobin)
- DENND2B (DENN domain containing 2B)
- PKD2 (polycystin 2, transient receptor potential cation channel)
- KCNA4 (potassium voltage-gated channel subfamily A member 4)
- ADM (adrenomedullin)
- KCNJ2 (potassium inwardly rectifying channel subfamily J member 2)
- KCNN4 (potassium calcium-activated channel subfamily N member 4)
- CLCN1 (chloride voltage-gated channel 1)
- DMPK (DM1 protein kinase)
- HLA-C (major histocompatibility complex, class I, C)
- MT-ATP6 (mitochondrially encoded ATP synthase 6)
- ATP1B1 (ATPase Na+/K+ transporting subunit beta 1)
- LSS (lanosterol synthase)
- RBP2 (retinol binding protein 2)
- SCN5A (sodium voltage-gated channel alpha subunit 5)
- NOTO (notochord homeobox)
- HLA-A (major histocompatibility complex, class I, A)
- CLDN16 (claudin 16)
- MT-ATP8 (mitochondrially encoded ATP synthase 8)
- CACNA1C (calcium voltage-gated channel subunit alpha1 C)
- ATP1B4 (ATPase Na+/K+ transporting family member beta 4)
- PIKFYVE (phosphoinositide kinase, FYVE-type zinc finger containing)
- NAV1 (neuron navigator 1)
- MTM1 (myotubularin 1)
- KCNMA1 (potassium calcium-activated channel subfamily M alpha 1)
- POMC (proopiomelanocortin)
- PGD (phosphogluconate dehydrogenase)
- SRC (SRC proto-oncogene, non-receptor tyrosine kinase)
- MPZL1 (myelin protein zero like 1)
- KCNJ8 (potassium inwardly rectifying channel subfamily J member 8)
- ABCC9 (ATP binding cassette subfamily C member 9)
- INA (internexin neuronal intermediate filament protein alpha)
- CACNA1S (calcium voltage-gated channel subunit alpha1 S)
- CACNA1D (calcium voltage-gated channel subunit alpha1 D)
- KCNJ11 (potassium inwardly rectifying channel subfamily J member 11)
- PAPPA (pappalysin 1)
